choline O-acetyltransferase activity
Mus musculus, Gene Ontology annotations

Catalysis of the reaction: acetyl-CoA + choline = acetylcholine + CoA.

Identifier: GO:0004102
Parent terms: is a O-acetyltransferase activity
Aspect: molecular function
Evidence codes: IBA biological aspect of ancestor; IEA electronic annotation; IMP mutant phenotype; ISO sequence orthology

Genes annotated directly (1):
- Chat (choline O-acetyltransferase): enables, IMP PMID:12441053; IMP PMID:12533614; IEA; IBA; 1 more
